iModulon: arcA-1 iModulon
Species: Salmonella enterica Typhimurium LT2
Database: iModulonDB, dataset core
Regulator: arcA
Category: Uncharacterized
Overlap with the known regulon: precision 5%, recall 47%
Method: independent component analysis of an RNA expression compendium
Expression variance explained: 0.99%

Member genes:
- STM0356: putative inner membrane protein [Inorganic ion transport and metabolism]
- prpR (STM0367): regulator for prp operon (EBP family) [Transcription]
- gltJ (STM0664): glutamate/aspartate transporter [Inorganic ion transport and metabolism]
- gltI (STM0665): glutamate/aspartate transporter [Amino acid transport and metabolism]
- sdhC (STM0732): succinate dehydrogenase, cytochrome b556 [Energy production and conversion]
- sdhD (STM0733): succinate dehydrogenase, hydrophobic subunit [Energy production and conversion]
- astC (STM1303): succinylornithine transaminase [Amino acid transport and metabolism]
- ydcI (STM1625): putative LysR family transcriptional regulator [Transcription]
- dadX (STM1802): alanine racemase 2 [Amino acid transport and metabolism]
- dadA (STM1803): D-amino acid dehydrogenase subunit [Amino acid transport and metabolism]
- fadD (STM1818): acyl-CoA synthetase [Lipid transport and metabolism]
- STM1857: putative acetyltransferase [Transcription]
- yejG (STM2220): putative cytoplasmic protein [Function unknown]
- argT (STM2355): lysine/arginine/ornithine transport protein [Amino acid transport and metabolism]
- yfcY (STM2389): putative acetyl-CoA acetyltransferase [Lipid transport and metabolism]
- tctE (STM2784): tricarboxylic transport regulatory protein [Signal transduction mechanisms]
- tctD (STM2785): tricarboxylic transport regulatory protein [Transcription]
- STM2789: putative cytoplasmic protein [Energy production and conversion]
- ygaF (STM2790): putative sarcosine oxidase-like protein [Function unknown]
- yqeF (STM3019): putative acetyl-CoA acetyltransferase [Lipid transport and metabolism]
- STM3124: putative response regulator [Transcription]
- ribB (STM3195): 3,4 dihydroxy-2-butanone-4-phosphate synthase [Coenzyme transport and metabolism]
- tdcA (STM3245): transcriptional activator of tdc operon [Transcription]
- yheR (STM3458): putative NAD(P)H oxidoreductase [Energy production and conversion]
- yrfE (STM3494): putative NTP pyrophosphohydrolase [Replication, recombination and repair]
- yigI (STM3956): putative PaaI protein [Secondary metabolites biosynthesis, transport, and catabolism]
- fadB (STM3983): 3-hydroxyacyl-coA dehydrogenase of 4-enzyme FadB protein [Lipid transport and metabolism]
- udhA (STM4126): soluble pyridine nucleotide transhydrogenase [Energy production and conversion]
- rsd (STM4165): regulator of sigma D [Transcription]
- soxS (STM4265): transcriptional activator of superoxide response regulon [Transcription]
- acs (STM4275): acetyl-CoA synthetase [Nucleotide transport and metabolism]
- cycA (STM4398): APC family D-alanine/D-serine/glycine transport protein [Amino acid transport and metabolism]
- ytfF (STM4400): putative cationic amino acid transporter [Amino acid transport and metabolism]
- yjiJ (STM4515): putative sugar transporter [Amino acid transport and metabolism]
